Transcription factor: ZNF438 (zinc finger protein 438)
Species: Homo sapiens
Database: ChEA3 tissue library, lymphatic
Content: genes co-expressed with the factor in samples of this tissue

Co-expressed genes (300):
NKD1, RP11-497H16.7, FBXL22, PGR, CTD-2207L17.1, HRH2, BPI, ANKRD20A3P, RP11-291L22.9, ADGRE1, OGFRL1, NUDT3, LRP4, RMDN2, ARHGAP42, RAI2, ZNF322, EFR3B, ZBED3, DPY19L4, LILRA2, DENND2B, AGAP1, IRAK3, RP11-211G3.2,
RP11-515E23.1, SLC8A1, APBA1, PTEN, AC018755.18, CH17-64J14.4, TMED7-TICAM2, CARD14, TANGO2, TNFAIP1, TBC1D14, SRP54-AS1, SLC30A5, HOXA3, TECPR2, AMMECR1L, LMCD1, NKX6-2, AC108938.5, FLVCR2, MMP25, ZNF57, ADAP2, AC023908.1, CSPG4,
DRAM1, CIBAR1, GJA5, TRIOBP, HAPSTR1, SPECC1L-ADORA2A, STXBP5, HCAR2, CMTM2, SLC35G2, NSFL1C, RP11-481L19.3, DEPTOR, CYP4A26P, KREMEN1, GJA9, CYP4F29P, PALB2, RP11-96C23.11, PGA4, GRIP2, NTF3, AC025263.3, PTCHD3P1, LMTK2,
EMP2, RAB40A, GS1-114I9.3, LLNLF-173C4.1, PXN, ZNF705A, EHBP1, RP11-1223D19.1, PRKG1, AC027612.6, FAM157A, RP13-512J5.1, PAPLN, NARS2, PINK1, SCN9A, CACNA1C, SEPTIN14P19, MGAM2, TMEM26, SPAAR, IGFBP7, RP11-834C11.7, CR848007.2, RP11-755J8.1,
GLUD1P3, CCPG1, ZFP92, RP11-69H7.2, CYP4F25P, SRD5A3, MTRF1L, TAS2R1, ZNRF2P2, LRRC7, GALNT11, RP11-250H24.2, SELENON, SYNJ2BP-COX16, RP13-228J13.10, RP1-172H20.4, RCN1, KCNE3, LINC03124, HOXD4, BMS1P3, MAGI2, FCGR1A, RP11-104G3.2, DIRC3,
FXYD6, PPP1R3B, OAZ2, PCSK6, MSX1, RP11-403I13.9, MTURN, IFT38, RP11-403I13.4, RP11-266K4.1, RP11-1223D19.2, ABO, CEP164P1, EPB41L4A, LRRC8B, CHRFAM7A, ANKRD20A2P, REP15, TP53TG3D, RP11-236F9.2, YTHDF3, GPR162, PKD1L3, XXBAC-BPG32J3.20, L3HYPDH,
RAB3D, RP11-55J15.2, PDZK1P1, CCDC196, PRSS51, ANKRD20A1, HOXA7, TMEM98, H3P4, AC027682.1, BP-2171C21.2, RP13-210D15.9, BMS1P21, OR2A1, AC073464.7, WASHC2A, PPP1R2P1, AP005242.1, RP11-551L14.4, AC008694.3, TSTD3P, INHCAP, ANKRD20A17P, TLR2, RP11-262H14.11,
UBXN8, RP11-407P15.1, CPEB2, RPSAP65, ALDH3B1, ULK4P2, LLNLF-173C4.2, KLRA1P, RP11-249L12.1, TAOK1, RP11-23J9.6, SCAMP1, DLGAP2, FTCDNL1, KAZN, RP11-265D19.6, SLC7A4, OR2A9P, OR4N2, IL17RA, WNT11, CT83, RP11-553K23.2, RPS21P4, RP11-50E11.2,
ADAMTS5, RP1-152L7.5, RP4-758J24.4, PDPK1, SULT1A3, XX-FW81066F1.2, RP13-33H18.1, STRIP1, OR2A20P, ACSM4, RFPL1, RP11-474N8.9, MRGPRF, DEFB109A, DTWD1, OR5BK1P, IQCF5, DIXDC1, NPM1P33, AC004381.8, GPAA1P2, VN1R33P, RP11-112J1.3, ABHD16A, C16orf82,
SMIM1, CST13P, GPR79P, ROCK1, MTHFD1L, TULP3P1, JRK, RP11-381O7.3, ACR, CALHM6, C1QTNF9B, PFN1P6, ALX3, SHLD2, RP11-23J9.7, OR5AK4P, PFN1P3, BBOF1, CC2D2B, CD99P1, RP11-213G2.1, AC144568.4, ACKR5, BP-2189O9.2, OR2C3,
RP3-449O17.1, ADRB3, MCTP2, RP11-74M13.5, PPP1R2, INSL6, RNY4P13, CSPG4P5, TUBA3C, CXorf51B, RP11-382B18.5, ST3GAL1P1, CATSPERZ, PSPC1P1, SULT1A4, DGKK, XXBAC-BPG181B23.6, ST7, RP11-368M16.7, ZBTB45P1, AC016582.2, RP11-756A22.7, PRM2, PPP1R2P2, AC000095.12,
RP11-294C11.11, AAMDC, SMURF2P1, RP11-844P9.2, RP11-402G3.3, HCG27, KIAA0040, ESRRAP2, GPR141, ZNF267, MRPL35P3, GLUD1P2, GXYLT1P4, PAIP2, DEFB109D, RP11-505K9.4, TMEM202, MYG1, NUPR2, GARIN4, SNX18P3, EGFLAM, RP11-215A19.2, RP11-690I21.3, CTD-2285G11.1
